microRNA: mmu-miR-133c
Species: Mus musculus
Database: DIANA-TarBase v9

Targets supported by HITS-CLIP (2):
- Tollip (toll interacting protein)
- Ksr1 (kinase suppressor of ras 1)
